GO term: cyclin A1-CDK2 complex
Species: Mus musculus
Database: Gene Ontology annotations
Description: A protein complex consisting of cyclin A1 and cyclin-dependent kinase 2 (CDK2). Cyclins are characterized by periodicity in protein abundance throughout the cell cycle. Cyclin-dependent kinases represent a family of serine/threonine protein kinases that become active upon binding to a cyclin regulatory partner.
Identifier: GO:0097123
Parent terms: is a cyclin-dependent protein kinase holoenzyme complex
Aspect: cellular component
Evidence codes: IDA direct assay

Genes annotated directly (2):
- Ccna1 (cyclin A1): part of, IDA PMID:7739547
- Cdk2 (cyclin dependent kinase 2): part of, IDA PMID:7739547
